# Stormorken syndrome

Organism: Xenopus tropicalis
Source: Alliance of Genome Resources disease annotations
Evidence codes: IEA electronic annotation

A blood platelet disease characterized by thrombocytopathy, thrombocytopenia, mild anemia, asplenia, tubular aggregate myopathy, miosis, headache, and ichthyosis. It has material basis in heterozygous mutation in the STM1 gene on chromosome 11p15. It has an autosomal dominant inheritance pattern.

Associated genes (2):
- orai1 (ORAI calcium release-activated calcium modulator 1): implicated via orthology, IEA based on Orai1 (Mmu)
- stim1 (stromal interaction molecule 1): implicated via orthology, IEA based on STIM1 (Hsa), Stim1 (Mmu)

Identifier: DOID:0060354
Synonyms: thrombocytopathy, asplenia, and miosis
Parent terms: is a autosomal dominant disease; is a ichthyosis; is a blood platelet disease; is a syndrome; is a dyslexia; is a migraine; is a Miosis
